flippase activity
Arabidopsis thaliana, Gene Ontology annotations

Catalysis of the movement of lipids from the exoplasmic to the cytosolic leaflet of a membrane, using energy from the hydrolysis of ATP.

Identifier: GO:0140327
Synonyms: flippase activity (exoplasmic to cytosolic leaflet)
Parent terms: is a ATPase-coupled intramembrane lipid carrier activity
Child terms with annotated genes: aminophospholipid flippase activity (1); glycerophospholipid flippase activity (1)
Aspect: molecular function
Evidence codes: IDA direct assay

Genes annotated directly (1):
- AT1G72700 (ATPase E1-E2 type family protein / haloacid dehalogenase-like hydrolase family protein): enables, IDA PMID:32051180

Further genes annotated to more specific terms (2):
- ALA3 (aminophospholipid ATPase 3)
- AT3G25610 (ATPase E1-E2 type family protein / haloacid dehalogenase-like hydrolase family protein)
